# COVID19-Nsp8 protein host PPI from Krogan

Organism: Homo sapiens
Source: Enrichr library COVID-19 Related Gene Sets 2021
Set type: gene sets from coronavirus studies: infection signatures, host interactors and screen hits
Resource: https://maayanlab.cloud/covid19/

Genes (24):
- NSD2 (nuclear receptor binding SET domain protein 2)
- DDX10 (DEAD-box helicase 10)
- LARP7 (La ribonucleoprotein 7, transcriptional regulator)
- MRPS5 (mitochondrial ribosomal protein S5)
- MRPS25 (mitochondrial ribosomal protein S25)
- SRP19 (signal recognition particle 19)
- NGDN (neuroguidin)
- SRP54 (signal recognition particle 54)
- EXOSC2 (exosome component 2)
- MPHOSPH10 (M-phase phosphoprotein 10)
- CCDC86 (coiled-coil domain containing 86)
- NOL10 (nucleolar protein 10)
- MRPS2 (mitochondrial ribosomal protein S2)
- MRPS27 (mitochondrial ribosomal protein S27)
- EXOSC5 (exosome component 5)
- ATE1 (arginyltransferase 1)
- EXOSC3 (exosome component 3)
- SRP72 (signal recognition particle 72)
- EXOSC8 (exosome component 8)
- NARS2 (asparaginyl-tRNA synthetase 2, mitochondrial)
- MEPCE (methylphosphate capping enzyme)
- HECTD1 (HECT domain E3 ubiquitin protein ligase 1)
- SEPSECS (Sep (O-phosphoserine) tRNA:Sec (selenocysteine) tRNA synthase)
- AATF (apoptosis antagonizing transcription factor)
